# LINC02051

Organism: Homo sapiens
Source: Enrichr library lncHUB lncRNA Co-Expression
Set type: genes whose expression correlates most with the named gene across public RNA-seq samples
Resource: https://amp.pharm.mssm.edu/lnchub/

Genes (100):
ADAM22 EPN2 MAP1B MYH11 PCDHGA10 CFL2 DNAJB5 LRRTM3 EPHB1 SEL1L2 MTSS2 SCD5 GPR21 NIM1K RAB9B VXN ASIC4 GRIA4 RABGAP1 ITGA7 FRMPD3 HMCN2 MICAL1 PLN ZDHHC22
INKA2 PCDHGC4 TCF12 PCDHGC3 TRIM9 SPECC1 DGKG FXYD6 LRRTM2 CASQ2 C8orf88 PCDHGA9 LRRC7 ITGA8 SPEG SLC35F1 DACT3 PCDHGB1 TTLL7 NLGN3 RNF112 CRMP1 ASTN1 SYT11 TCEAL2
RPE65 ASB2 DPYSL3 SH3BGR GRIK2 DENND5A ADAMTS10 ZBTB47 GPR173 LMOD1 SUSD5 PTPRZ1 RBSN VWC2L RAB33A SMOC1 SLAIN1 ZNF711 PCDHGA4 RASL12 PCYT1B C3orf70 LHFPL3 TMEM108 CDKN2C
GRIA3 IGSF9B PLXNA4 MYL9 FHL5 JPH2 SCN3A DNAJC18 PCDHGA1 TRPC4 RASSF2 TMEM47 NCAM1 MTCL3 TNR GALNT13 IRAG1 SLC24A3 TAGLN RAB23 BAALC ADGRL3 DSCAM TGFB1I1 KCNMB1
